erythropoietin receptor binding
Macaca mulatta, Gene Ontology annotations

Binding to an erythropoietin receptor.

Identifier: GO:0005128
Parent terms: is a cytokine receptor binding
Aspect: molecular function
Evidence codes: IBA biological aspect of ancestor; IEA electronic annotation; ISS sequence or structural similarity

Genes annotated directly (3):
- RHEX (regulator of hemoglobinization and erythroid cell expansion): enables, IEA
- RNF41 (ring finger protein 41): enables, IEA
- EPO (erythropoietin): enables, IEA; IBA; ISS
